Disease: hyperlysinemia
Species: Danio rerio
Database: Alliance of Genome Resources disease annotations
Description: An amino acid metabolic disorder that involves an abnormal increase of lysine in the blood.
Identifier: DOID:9274
Synonyms: AASS-related disorder; familial hyperlysinemia; familial hyperlysinemias; hyperlysinemias; hyperlysinemia type I; Hyperlysinuria With Hyperammonemia
Parent terms: is a Metabolic Brain Diseases, Inborn; is a amino acid metabolic disorder
Evidence codes: IEA electronic annotation

Associated genes (1):
- aass (aminoadipate-semialdehyde synthase): implicated via orthology, IEA based on AASS (Hsa)
